Organism: Homo sapiens
Source: DISEASES (Jensen lab), knowledge channel; confidence from 1 to 5

Genes annotated directly: confidence 5, MedlinePlus (5):
- KRT5 (keratin 5)
- POGLUT1 (protein O-glucosyltransferase 1)
- PSENEN (presenilin enhancer, gamma-secretase subunit)
- POFUT1 (protein O-fucosyltransferase 1)
- IKBKG (inhibitor of nuclear factor kappa B kinase regulatory subunit gamma)

Term: ICD10:L819
